Organism: Homo sapiens
Source: ChEA3 tissue library, fibroblast
Content: genes co-expressed with the factor in samples of this tissue

Co-expressed genes (300):
MTOR, HERC2, HUWE1, SMCR8, UBR4, GTF3C1, KDM5C, SBF1, DDX17, DIDO1, UPF1, LONP1, AFF4, NUMA1, CELF1, SMG5, TAOK2, KDM3A, ABCA7, SPTAN1, EEF2, STRN4, PRRC2B, NUP98, CHD4,
TCF20, DYNC1H1, GCN1, DHX38, PUM2, TRAPPC10, MAML1, ZNF609, NEURL4, RNF40, KDM2A, PI4KA, ZZEF1, HERC1, SENP3, PRPF8, OR4G2P, WDR82, RALGAPB, PLCG1, CHD8, RP11-430H12.2, NDUFAB1P1, TRRAP, OR4G4P,
GTPBP1, GBF1, NSD1, TPT1P10, CDC42BPB, ATRN, FOXK2, ARHGEF11, BAG6, FBXL19, RNF112, LLGL1, MPDZ, MECP2, ZNF646, AC069213.4, GLYR1, SCAF8, GRK2, GAK, HECTD4, EIF3A, WRNIP1, ATF4, ACSM4,
PRRC2A, SEC16A, CTC-360J11.7, RC3H2, CLUH, IRF2BP1, USP32, MLLT6, ACIN1, BLTP2, SYMPK, LSM14B, RUSF1, URB1, NR2C2, PTPRS, MFN2, ZNF787, CAPN15, SND1, POLR1A, EIF4G1, TRIP12, HTT, USP19,
PPP1R26, DHX30, RPTOR, ZNF282, EIF4H, ZNF512B, AARS1, GNAS, ZBTB7B, MCM3AP, FBXW11, SPTBN1, SNRNP200, BRD1, PKD1, EXOC7, DDB1, ZNF316, BAHD1, TMEM259, INTS1, PIP5K1A, GNG5P3, ATXN7L3, CERS6,
FAM168A, ATXN1L, U2AF2, MAPK8IP3, FXR2, CACTIN, SUPT5H, ZSWIM8, SCRIB, BRSK1, AP3D1, ZBTB5, BTAF1, CMTR1, PKN1, PANK3, EP300, ADD1, AC104389.32, CCAR2, CLK2, PSMD3, SCRN1, LEMD2, FKBP8,
FAM168B, AMBRA1, DOT1L, MED13, NPHP4, HCFC1, KMT2D, GOLGA2P7, CHD6, MYO1B, PEX5, EDC4, COPA, UBQLN1, PPP1R9B, PIP4K2B, HDLBP, YWHAG, CPSF7, REPIN1, RPL21P44, NUFIP2, SCAP, NOTCH2, MTA2,
C15orf62, MAZ, TRIO, HECTD1, UBR5, HIRA, CRKL, SUGP2, UVRAG, EWSR1, STK11, CERK, MADD, SNRNP70, UGGT1, MTA1, GDI1, PITPNM1, TBC1D16, ZNF687, AKAP8L, CEP170B, TRIM28, ICE1, ZNF205,
NPLOC4, RAD23B, ARHGAP35, RTL6, SART3, SUPT6H, ADAR, ZFYVE9, UBTF, CASC3, RP11-958N24.1, UBA1, ATP2A2, DGCR2, KIF1B, TASOR2, GATAD2A, TET3, AXIN1, OR7E31P, CANX, ARFGAP1, PKD1P1, MPRIP, XPO6,
CIC, DVL3, ZNF653, ZNF767P, KMT2B, MTMR3, HYOU1, CKAP5, DCAF1, ATG2A, TOP3A, DLG4, ILF3, MEGF8, PLXNA1, GPR107, ARHGAP39, MLEC, DYRK1A, WDFY3, CLCN3, ZNF592, SEC24C, FAT1, SNX25P1,
KIFC2, BRPF3, MOGS, TMEM63B, SRRM2, GANAB, RANBP2, VPS13D, HIPK1, WDR6, STRN, DTX3, TNKS, SF3B3, AKT1, CRAMP1, CNOT1, GTF2I, DDX23, UBFD1, RP11-1070B7.1, DGKZ, RABL6, HNRNPU, GNB1,
BRD2, VARS2, GTPBP2, REXO1, HNRNPK, CDK12, PUM1, CLSTN1, ASXL1, SPINDOC, DNM2, ZNF664, CPSF1, BCR, KDM4B, ZDBF2, PPP1R16A, MYCBP2, UBN1, YBX1, ATXN2L, BTBD1, BIRC6, ZNF628, PRKDC

Transcription factor: ZXDC (ZXD family zinc finger C)
